Organism: Saccharomyces cerevisiae S288C
Source: Alliance of Genome Resources disease annotations
Evidence codes: IEA electronic annotation

Associated genes (1):
- ALA1 (alanine--tRNA ligase): implicated via orthology, IEA based on AARS2 (Hsa)

Disease: progressive leukoencephalopathy with ovarian failure
An leukodystrophy characterized by loss of motor and cognitive skills, usually with onset in young adulthood, that has material basis in compound heterozygous mutation in the AARS2 gene on chromosome 6p21.
Identifier: DOID:0070396
Synonyms: LKENP
Parent terms: is a autosomal recessive disease; is a leukodystrophy; is a ovarian disease; is a Leukoencephalopathies
